Organism: Homo sapiens
Source: Harmonizome dataset GeneRIF Biological Term Annotations
Set type: biological term
Association: gene-biological term associations from literature-supported statements describing functions of genes
Measurement: association by literature curation

Genes (2520):
TEK IL15 TFAP2A MEN1 FGB NUCB2 AGTR1 BAG4 MAP2K7 NKX2-3 NUMA1 ST3GAL4 MIR205 SHC1 CASP8 ADAM9 RETN MCOLN3 CLDN5 PRMT5 TBX21 TOPORS PPP2R2B PHF8 BCL2L11
IL2RA RHOC SMAD4 ZBTB7A HS6ST2 MIR1-1 CDH1 PIKFYVE PURB FOSL1 BAG6 TLR2 NPHS1 INSIG1 KHDRBS1 ITGA5 IL1R1 DEFB1 PPFIBP1 PIN1 ARL6IP5 EGLN3 GLCE WLS CTDNEP1
STAT5B WT1 IGFBP4 PELI3 MFN2 AMOTL1 PCNA BCL10 CIP2A CRK TRIM27 NR1H3 RPS6KA6 RNGTT APOBEC1 LIMK1 NHLRC1 PLAT NUP88 DNAJB6 PCGF2 IGFBP3 MUC5B CIZ1 FXYD1
SLN HILPDA CTHRC1 DGKA KTN1 SPI1 HASPIN PDCD6IP TNFRSF13C PTPN11 MYLK NPY1R BCAM AAAS KDM6A REL P2RX1 AMOT HSPB1 IL1B EIF4E LDLR DST MIR376B SELENOH
PARK7 PKM RNF6 SLC15A1 NKX2-5 MIR3928 XRN2 AKT1 ICOSLG SERPINF2 ATP5IF1 ACTA2 ALCAM BBC3 STK35 STUB1 TFPI EPM2A ALDH2 HOTAIR PTPRA KRAS DCC DAPK1 ACTN4
TJP1 TPD52L1 CAV1 SPAG5 HIP1 SLBP SOD1 LHX3 IGFBP1 SGPP1 MIR214 FOXL2 EEF1G CPA3 KAT8 HSPD1 ETV5 POLR2A FKBPL TAX1BP3 MIR224 RUVBL2 HRH3 EHD3 NAB2
HSPA4 MIR548D2 RPS14 ZHX2 CCDC28B MIR517A KIT SELE FAT1 FBN1 PLN CLIC1 NR1D1 LEP SSB AKT2 IGF2R KCNK5 NFE2L2 CHEK2 RPL26 HBA1 CD151 PTPN6 HCRTR1
FOXO4 GPSM1 PTK6 YAP1 CDH5 CHKA CD24 MIR1258 NCAM1 KLF10 FOXM1 ERBB4 UNC5A CARHSP1 IKBKB PIK3R3 CARD8 MUC5AC PSRC1 SP3 SLC9A5 LIF PCSK9 NGB LIN7C
CDC6 KAT2B CHST10 MIR125B2 ALB PRKCZ WDR20 ANKRD28 WTAP USP44 IFNA2 THBD KRIT1 IL33R KCNQ1 CTSL DLK1 NUDC MDFI KCNK9 LIMK2 B2M CCNE1 SLC39A4 PDLIM7
ZKSCAN1 CD74 HUS1 FAP RALGPS1 SEMG1 RPS12 PIK3C2A SHH YY1 MMP2 PRKAB1 ELAVL1 INSIG2 CDH13 UCP2 IGF2 MUC4 FAAH EGLN1 CASP9 MTRR RACK1 TUBB2A TOPBP1
USF2 AGER IFNG KCNJ15 LTO1 SIRT3 HNRNPK MIR140 PRTN3 SGMS2 SLC30A1 MUL1 SLC30A4 TANC2 RAP1GAP SPRY1 RNH1 NCF2 KCNQ2 GPBAR1 LIG3 HSPA8 MED1 PAK1 FYN
CHRNA5 RHOA UBC TP53 HOXD1 FBLN5 PRKCD CHRM3 CXCL5 LOXL2 ADRA2B HCN1 FGF2 PLAU LRP1 HMGB3 NUAK1 RECQL5 CA4 DCUN1D1 CLIP1 PHEX APBA1 WTIP CNOT2
CRYAB CDX2 SOX2-OT CPN1 VSNL1 ITGA4 KDM4B NHERF1 CCN4 KMT2A VCAM1 CHD4 PGF ECT2 NF1 IGHE SLC6A2 SEMA3F CD81 HNRNPLL RPA1 MAGEA11 ALPL CAMK2A NOX1
SHMT1 STAT6 TERF1 DICER1 SCAP CSF2 PDCD1 GRK2 PAK4 RAB2A GGA3 RPGRIP1L PRPF19 ABI1 EPB41 ATG12 TLR4 HSD17B1 MLX SLC35D2 TNFSF12 RBM4 LPCAT3 CSF1R TRPM7
HHIP MIR29A ID1 PRKCE ACAP1 THRIL TNF JUP BIRC7 MTDH STAT1 ERO1A SECISBP2L RNF128 PDE5A CLU TPSAB1 HLA-B FERMT2 PDE3A RASAL1 LTF TPH2 RTN1 MARCKS
KCTD20 ALOX15 TNFRSF1A BACE1 PINK1 RBM38 PMP22 MIR130A TGFBI MZF1 BIRC2 SOX2 AREG CDC42 FTO CXCL13 MIR494 PPARD ING4 SELP ADIPOQ DHCR24 KLK3 LATS2 ELL3
MAPK3 CCL25 MIR126 FABP7 SPRTN CRKL GRIN2B ARID3A EP300 XRCC6 LPL FOXC1 ANKRA2 EPRS1 PAPOLA CEBPG PCM1 MIRLET7A1 SDCBP WNK1 COPS5 HIF1A MIR204 SIVA1 ITGB2
FZD3 SIL1 SCUBE3 TRIM39 RAC1 PJA1 MIR451A BORA RAD54B MIR149 SLC22A12 DSP CEP192 ETV4 MUC1 MC4R KLB KCNH1 CD300A LAMTOR5 IFI16 MYL1 CDK11A BGLAP B4GALT1
STK10 RIF1 PTPN13 CBR1 SLC19A3 EPHX1 PACSIN2 MARK1 MIR497 DAB1 CYP19A1 HIPK2 STK11 SIPA1 BST2 LIPE MEF2A IVL SLC25A20 CASP7 INPP4B HMGA1 MMS22L CHRNB2 DLX4
NDFIP2 CC2D1A CORO1A TNFRSF10B UVSSA TYR RNF2 GNAI3 HOXA7 ARHGAP8 MAG TXN MUC2 EDNRB CDT1 MTHFR TFRC IRF8 BAD NR2C2 LEPR GTF2B TXNIP TRPC5 STEAP4
SPHK1 PAWR ZXDA TSC2 PLCB3 RAET1L SIRT2 YWHAB MAPK6 METAP2 SMC3 DOT1L TACR2 NEDD4 CREB1 HOXB5 H2AZ1 ATP6V0A2 HSD17B10 UBE2D3 ATP13A2 PMEL OTX2 ASAH1 DAPP1
HSPA1A TRPC4 TP53BP2 STIP1 TIAM1 ARL2 CYTIP ACD NFATC1 USP10 SLC35D3 HTRA2 ETS1 TLR3 TNFSF4 SRI IL6ST DHX32 NPW AURKA IL3 MIR27A FUT1 MAP1LC3A CKAP4
IFIH1 IL32 SETDB1 RGS9 SMAD1 SEPTIN2 PIK3R2 RICTOR PTGS2 ACP1 DLL4 UCP3 NEK1 KAT5 MIR424 CIDEC PMS2 CACNA1C CRHR2 PATJ SOX9 TP73 SIAH1 DOK2 PTGER4
SOD3 PLPP5 PTPRF DLX2 PPP1R2 ICA1 SLC11A1 GRHL2 FBXO5 RHBDD3 CDC14A DNM1L PDGFB ELMO1 PRKCB LAMC2 CIB2 LATS1 NFATC2 BCL2L1 NR2C1 SFMBT1 TTN PDE4D F11R
FCGR2A INSC SCAPER EPAS1 EPHX2 MKRN1 MLANA SUMO2 REPS2 KCNH2 SUPT6H EZR MET ATG4C NR4A1 TGM2 TP53INP1 ZEB1 MIR154 MAP2 CD72 S100A14 FGF7 CCNK TRAF1
PEBP4 ELF3 CD1D BMPR2 NPRL2 DUSP11 ATXN2 STAR DUSP6 TFE3 PNPLA3 ROCK2 MIR329-1 EIF3A NOS2 ATP2B1 MLST8 PEX5 PPP1R1B DRG2 RNF7 KAT6B CDKN1B LCP2 MIR93
KDM8 ALOX15B COIL MIR181A2 TFF2 GKN1 PTP4A1 CHRNA7 GIT2 S100A7 NIN APOM TRPC1 TTYH2 FERMT1 SYNJ2 AQP5 ITGA2B CHFR NR0B1 COMT PLIN5 SLC2A1 ELANE PLG
LIG1 RELA USP47 NR5A1 CD14 HUWE1 NUDT5 AADAC FBXO7 PRUNE2 TDO2 JAK1 PPP2R3A CIAPIN1 EZH2 TRAK2 DOCK1 PTPN22 HSP90AA1 KIF18B PRSS16 CDK7 NPM1 SNRPA ENTPD1
BTLA MIR221 ITGAM SEPTIN4 SAMHD1 SMAD2 RBM14 IMPDH1 NSG1 ZIC3 VAC14 LASP1 TFDP3 KLF8 BCAR3 RGS17 ALOX5AP SF1 EIF3H MCAM ANXA8 TFCP2 REST ADCYAP1R1 AMELX
PHB1 GZMM SNX27 ARAF GZMB MYH9 RBM20 DCN RARA TBP IL6 REM2 CCP110 KIF2B CAPNS1 CALM1 CD82 POMC GABPA HIP1R NEK6 RACGAP1 CHRD VIPR2 USP36
MSRB1 MAP3K11 APOA5 WNK4 BCL2 APOA1 GLS2 GOLGA4 MCL1 SNRPE CXCL12 NR4A2 CIB4 MICA CAMLG YWHAZ PPP6C DTX2 KCNJ10 TENT2 PDGFD TERF2IP VAV1 RANBP9 EPO
MALAT1 BRCA2 KDM1A PPP3R1 CREB5 ERN1 VRK1 MIR1-2 FLT1 CFLAR SETD1A NOP16 PSEN2 CDH17 MAP2K2 NR1H2 CBL OPRM1 RILP NCOA2 MMP14 TSPAN9 NTRK2 APOE MVK
PLCB1 CTC1 MIR146A IL5 BNIP2 C2CD4B KL KEAP1 NOXA1 NEWENTRY CENPF IKBKG PLEKHG6 PCLAF NES LAMA5 MIR802 SIRT5 AZU1 TINF2 PSENEN NRG1 EXO1 PPARG HJV
FOXP2 LMO2 BEX2 MAT1A AGR2 NPR1 HBEGF PAEP NR2E3 TEC DDX3X TSC22D3 GAL CUL4B ATP6V0C RAB11A INO80 PRNP CASP2 MYH10 JUN IL1RAP ADAMTS5 NFAT5 TRIM63
MTUS2 TNFRSF10D BANP TOLLIP SFN CDK16 FBLIM1 AXL MIR182 PPP1CB NOA1 CGAS CSNK1A1 PAX5 MIR142 LGALS3 ADD1 DYNLT1 SMUG1 FOXF2 BUB1B CCL5 APLNR AFAP1L2 MC1R
PTPRJ TOM1 MIRLET7C FUT6 MIR135B LMBRD1 USP7 STGC3 MIR200A HS6ST1 GATA2 PCBP2 PXN NCS1 ITPR1 KIF2C RHOU DNAJB11 HDAC3 GNRH1 NREP NPDC1 FOXO3 CITED2 PTPRS
CASR HIF1AN BMP4 ROBO4 PPP1R3C HDGFL3 LPAR2 CBLB TNXB UVRAG SAMD9 IGF1 ACTN1 SKIL MIR141 SLC2A4 ELAVL4 TNFRSF9 PSEN1 NUP98 CIBAR1 ARNT DAB2 APEX1 MIR192
MME SFTPA1 LRRC8C C4B AP1AR ADARB1 FLCN RCHY1 CUL1 HNRNPC BAG5 GNA11 IKZF1 VDAC2 DPP4 KDR IRF3 TPK1 KCNJ9 MIR107 CSNK2A2 NME1 TNFSF15 HTR2A IFNA1
RB1 GDF15 FOXO1 ATR E2F8 CRTC2 SLC8A1 PARP3 TFAM NAMPT NFYA REM1 FCGRT FBXO32 BEST1 FPR1 MAL2 IRF6 DOK1 PLCG1 NOP14 DAXX NOTCH3 SNIP1 IGF2BP3
BOLL EEF1A1 DKK1 FPR3 ENG PARD6A FGF9 ARHGAP35 CCDC6 MIR125B1 ZFYVE9 SH3BP2 EGR2 PAK2 GJB1 SUV39H1 ESR2 PANX3 TRAF4 ADAM28 CLASP1 P2RX4 HTATSF1 CSTF2T FAF1
PIK3CG KIF24 PPP1CA MAP3K1 RAC2 LPIN1 MIR203A NOTCH1 FAF2 SEMG2 FBXO25 HECTD3 RORC CRIPTO PLD1 FASN PKP4 DSC3 SNAPIN NEFL ROCK1 KCNN4 NUP153 E2F2 PTPRC
EN2 THBS1 BANF1 PITPNM1 SH3PXD2B NCOA3 POLR1H USF1 ZNF366 LIN7A RECK DDX20 ADM CLDN4 CAPN2 SUPT16H GLUD2 TICAM2 JAG1 ETV6 MST1R MIR638 MIR137 HMGA2 BOK
PIK3C2B ASPM CXCL2 TLR1 KLF4 PDX1 USP13 ACTR3 GPRC6A PDE7A KLHL3 CDKL5 NR1I2 FNBP1L IQGAP1 SERPINE1 NOP53 ZNF676 ANXA1 AKAP9 TACSTD2 CLEC9A RCOR1 XPA UBA6
HSPB6 PINX1 PDIA2 HTR7 HDAC1 UBE2J2 MIR222 TNFRSF12A MARK2 THY1 FOXP3 ADAMTS13 BAIAP2 SDC1 TRPV1 NAPA LCK TNFAIP8 CXCR2 ACE COL6A1 YWHAQ ANGPT2 PON1 NFATC3
PRKCQ NGF WNT5A HLCS PLK4 PPM1B PURA KIR2DL4 MBOAT7 LPAR1 SNAP23 OS9 IL11 NDRG2 DDB1 CD28 ENO1 GIT1 IRAK3 JAK2 RHOB TAOK1 MIR133B APOA4 MED12
UBQLN1 CTCF PTPN23 KITLG SLC5A6 MIF FUT2 STMN2 HNRNPD ABCB1 PTK2 HOXD3 SPP1 MIR31 RNF10 PRKACA MYCN F9 F2RL1 MAPK13 DTX3L KLF2 MFRP ZEB2 BNIP3
ITGAX APP GATA1 SH3GL1 HLA-DRA IL21 PER2 FLII PPIE RPLP1 CLDN3 CCNB1 GFAP NRP1 NPPC ST6GAL1 SRSF1 FAS MAP2K1 FXYD5 WFDC2 ACBD3 DLX5 TACC3 TM4SF1
FANCM RABEP1 IL18 HMGN5 TGFBR3 SATB1 CCAR2 IRAK1 TRIB2 DLC1 HMGCR PTPN3 SNCG CD40 CCNT2 RGCC CD63 NRF1 DISC1 ARL13B MRTFA ARNT2 LMO7 C2orf68 PDCD5
HAMP ABCA5 TERT BIRC5 OCRL ECE1 PPIB VCP NEK7 MUC6 MPP7 XRCC5 MIA GLI1 RFC1 ACOD1 TBC1D20 ADD3 EP400 HYPK EBI3 NELFE CYBA HSP90B1 MAP3K5
ATF6 FZD1 ACKR1 DPYSL3 MIR17 TIRAP PTPRE CTTN SETD5 UCHL1 MAPK9 TRAF6 RGS2 PRKCA CFTR NOD1 KDM5B PTPMT1 FABP4 ESRRA CYP11A1 SCARB1 MIR124-1 PARP2 PGRMC1
ZFP36 SFPQ COPS6 PRC1 PIK3CD CD2 TNFRSF4 MYOCD GDF2 TRAF7 ATP2B4 PLK1 VIM ADM2 TAL1 F2RL2 VCAN PROCR CDC25B STAT5A SLC25A31 PTGES2 PHLPP2 SCRIB ID2
RAC3 PDE1B RPS6KB1 XPC MMP9 GNRHR ROBO1 PSME3 FBXW7 IFNAR1 LTBP1 ACER2 FGFR1 SNCA CDKN2A CABIN1 CCNA2 MIR383 TOMM34 CALD1 MIR449A DRD1 HTR4 CEBPB PTPA
BRCA1 RGS16 VEGFA STYXL1 SH3GL2 CPB2 SMAD7 CSE1L PRKCI HDAC6 ARL5B ACAN FMR1 PHOX2B GSK3B CTBP1 MIR4723 GPR35 S1PR1 TGFBR1 POU2F1 XPO1 IFNB1 MIR124-3 PRKDC
MYCNUT THBS2 PPP5C DRD2 RDX H19 IL33 ANKHD1 CDK9 C2CD4A MBTPS2 BRD4 CORO1C TCF7 RAN KIF5B ERBB2 BAK1 PTMA CCND3 SPAG9 ATG5 TYMP SGMS1 GPI
MIRLET7D MAPKAPK5 GAD1 ABCC4 FLNC FXYD2 PARL FGFR2 DVL2 RAI1 ITSN1 CAST FKBP5 PDE4A ACTR2 NUP210 KLRC2 ZNF148 CSNK2B RLN2 SENP2 HEMGN MAFA KLLN MRE11
ZKSCAN3 CDA GNA13 SLC31A2 CCND1 IL12A STAMBP GNA12 HTR2C TSKU ABCA12 KANK1 HTATIP2 FLOT1 FGF21 RLN1 NUP214 OSR1 BCAP31 OPRL1 GATA4 MYO1B SOCS3 ARFIP2 MIR340
ACKR2 LVRN IRF7 MYBPC3 MMP13 MSH6 IGF1R PNPLA2 PRKAG3 SRSF3 KISS1 MCPH1 GJA3 NPC1 USP15 SORT1 LEF1 RASSF1 APBB1IP PAX2 TNFSF9 SSBP3 AIF1 NAA10 PKD1
DPYSL2 GABPB1 GGT1 ARID1A MIR411 S100A4 ARPC4 FRK ZNF689 CCL11 USP1 NR1I3 SEL1L MITF RAB8A PHC2 PSCA SULF2 PPRC1 TONSL ST3GAL5 SH3KBP1 RIMS2 ADORA2A CISH
CDKAL1 F13A1 TIMP1 MIR539 MTF1 PTPRD GPC3 MSH2 CIB3 CD58 PAPSS1 SH2D1A FOXD3 SDHAF2 NR1H4 ARL2BP SOX17 TEX101 NR3C2 TPR NPPA CAMK2G DDR2 DNMT3L OCLN
USP25 BMP6 CCR5 MACROD1 ADCYAP1 CTRC CHRAC1 CXCL10 F3 NUB1 SALL4 CDKN1A MIR155 MIR663A MTOR CARM1 ARL6IP1 PLAUR RPLP2 ANXA4 TNFAIP3 CTNNB1 GLIS1 PROS1 ADRB2
MIR34A PDPK1 CEBPA MAP4K4 SPRY2 STX2 ADORA2B RAB5A SPA17 ASF1A ERBB3 QSOX2 MIA3 SLC7A6 SLC19A2 PROC CREBBP SMYD2 PSMC5 ADAM12 ZXDC GALNT14 NR3C1 ARHGEF2 ENTREP3
PRKD1 MYD88 DUOX1 FPR2 BDKRB2 GRIK1 RNF139 H2AX FER MAOA GCHFR ITGAL PYCARD CDK6 TTC5 PDZK1 SAA1 PLA2G10 F8 NEDD8 NSD2 MYC PLD2 EGF MARCHF5
SMARCB1 ABCC1 PLPP1 SKP2 PHF20 CRMP1 MYB APOA2 SERPINB5 RAB7A PTBP1 NKX3-1 ATXN1 MMP7 RARRES2 PROM1 RNF111 PML SLC5A5 AGTRAP USP11 TRPM8 MIR27B NPC2 CAPN3
TSPO TGFB3 CTH CCDC50 KLRK1 PELP1 GPSM2 TNFRSF11A FRAT1 MSR1 SCP2 ERRFI1 EPHB6 MAP2K6 ZFAND5 GDF11 SWAP70 ADAM15 ITGB1 KCNK1 CD38 CYLD CD274 POU5F1 IL10
DYRK1A DDIT3 FUT7 MORC2 ITGA3 BACH1 NEFM TNFRSF11B RGS3 KIF17 FOXA2 MIR218-2 SCD FGF23 CCL2 CAV3 RAG1 MIR195 ARHGDIA MSI1 SNX3 TET2 EBF1 CPT2 PCSK5
ARHGAP15 ATP7A IL1RN ATXN3 SLC11A2 CYP17A1 KIF4A ICOS CD55 APLN ADRB3 AKR1C2 ASAP3 NCF1C GCH1 WSB1 NOTCH2 OAZ1 PPP2CA NOX4 MAVS CNR2 PPP3CA CAMK2B HSD11B1
MIR218-1 PREP RPS6KA1 APC RAPGEF3 SCX APAF1 CCKBR GADD45B CD4 ARHGAP5 HSP90AB1 USP6 POR PTEN SLC6A4 MIR302B BCR PRMT1 SSU72 MSTN CALR TXNRD1 EDNRA NEK9
BAX MTA1 NEAT1 RPS19 RAB31 ARFGAP2 FCAR FBXW8 ISCU NFIX WWOX CNR1 PITX2 PKP3 EIF4EBP1 HAVCR2 CYB5A DNM2 TGFBR2 CD244 TNFSF10 SMAD3 FBXL19 CDK2AP2 STAT4
SRGN AMH PIP5K1A CLN5 ZFYVE21 SOX10 F10 SRPRB MMP3 MIR346 CCNT1 CTNND1 PEG3 CXCL16 RET INSR MSN MMP12 GMNN MAP3K7 HAS2 MIR16-1 NFKB1 GOLM1 LIN28A
CD70 ILK CSF1 UBD TRIM21 FLT3 SLC6A3 EFEMP2 ING1 GATA3 E2F1 CTBP2 DNAH1 BTK CALY MTSS1 EXT1 STIM1 IL31 GAS5 CACNB3 NUCLEOLIN ZFYVE27 VAV2 CDK2
DROSHA NRP2 MIR130B IGFALS TRAF2 CUL4A KLF15 APOBEC3G COL1A2 MAST2 GNAI1 SERPINA5 IL17A CAPN1 NEDD9 ADAM10 MAPK12 CD36 PES1 IL4 SPDEF CAMK2D F2R MMP1 PPARA
BICC1 MIR548D1 PPP4C RPAP3 CDKN1C MIR517C NOD2 MIR33B DMBT1 DYRK1B RAF1 CX3CL1 KIR2DL2 CST3 BMI1 TMEM102 CCL21 CCL26 CD9 CLSPN MIR21 SPTAN1 TRIM16 BTRC MEIS1
GLP1R ALAD ST14 TCL1A TRIM28 CCN1 ULK1 PCBP1 IL18R1 HDC KATNB1 TIMP2 CPSF4 CLCN5 RUVBL1 DEGS1 NLRP1 HTT MAPK14 XIAP FCER1A SOX5 MGAT4A HSPB8 TRPV5
ANGPT1 HDAC7 FHIT WNT3 CDK4 FGFR3 MAGI2 PTK2B ARC PTGFR BMP2 FAM43B ACKR3 MIR219A2 MIR29C CDH2 TCF7L2 RFX1 IL12B RUNX1 LRRC4 IL7R RBX1 SLC25A25 POU1F1
MIR145 CTNS FADD GRN MARCHF1 MAD2L1 CAPRIN2 MLH1 CDC25C ADORA3 GPX1 RASA1 E2F3 LLGL2 HMOX1 AAK1 BCLAF1 SMG1 S100A6 NEK2 TICAM1 PTPN1 CDK8 RUNX3 AGT
PLAGL1 MID1 RPS6KA5 ANPEP HNF4A GJA1 MDM2 NQO1 FBXO11 PREX2 KPNB1 DDX5 LIMS1 USP8 SHBG RHOXF2 SRF RRAS2 TIPE2 FLNA FAAP24 TRIOBP STRADA PLCG2 FANK1
CORO1B ASAP1 WWC1 ORAI3 BDNF IREB2 NFKB2 POLG IRF1 DRD5 CYP4F3 RHOD APOC3 CDK20 TUBG1 PDYN TNFRSF1B TOP2B AURKAIP1 GSK3A LITAF MERTK CHGA PTTG1 MIR7-1
ABL1 BMP1 DYSF RAD21 KCNB1 AR ANKRD1 PLEKHG5 PRDX3 MAGI1 MIR200C SASH1 IL15RA DYNLL1 CUL5 ACHE PPP2R1B CNMD CSNK1E ANXA5 DSG3 PABPC1 HEXIM1 IL7 SHOX
GNAS GFI1B TIMP3 KLF5 CD80 DDR1 MT-ND2 G3BP1 SULT1E1 TNFSF11 SOD2 RAD51C ZAP70 POT1 SRY HRAS KIR3DL1 BRAF TRERF1 RAB3B WNT4 RCAN1 PLPP2 CEACAM8 NEDD4L
CSTF2 DTL RPL11 HDAC2 YWHAE STK39 EFEMP1 DMTN MIR144 HNRNPA1 ATP7B HSF1 TPPP3 P2RY4 PDCD4 PANK4 STK3 FOXQ1 CD86 PPARGC1A ZNF469 PRKCH MIR185 ELK1 BMPER
PRDX2 MIR520B PTPRG GAB2 SCNN1A CYP2E1 KCNA4 IFRD1 PEBP1 BLCAP RRAS SREBF2 RHEB PLXNB1 LRRK2 ESCO1 INS DLG4 CD44 NMU MFN1 ANK2 MAPT NF2 PICK1
TNMD MAPK8 RNLS PRKAA1 SLIT2 POLM PDGFRA PRMT2 PDK2 MYO18A AURKB TGS1 GLI2 HES5 SP110 MIR26A1 DNMT3B CDC25A UBIAD1 FLI1 ATF2 MDC1 TYMS HNF1A TERF2
F7 EPCAM TNS2 RRM2 VDAC1 SNCB IL13 CASP3 MLC1 PRDX1 NGFR CHRNA3 NANOG SLC7A5 STRN SULF1 MARVELD1 MYO6 IL27 SERPINA3 PAX6 SH3D19 AKR1B1 ARF6 GRK3
STAT3 OGT WDR5 CXCL11 AGL DIABLO MIR30C1 SLIT3 PTX3 CHEK1 POU3F2 OLR1 AIRE SUMO1 BCAR1 PARG PANK1 CILK1 TCF20 NOXO1 CTLA4 LGALS9 ANXA6 ADAM17 NCOR1
PAX8 VWF CXCR1 BAZ1B RHOT1 TLE1 RIPK1 BSG ITK CDKN2AIP TAB1 GHRL CDKN2B-AS1 CDC37 HPSE MAP3K3 EDN1 RIPK2 KLC2 MAPK7 SNAI1 ATM ATF1 RFTN1 PPP1R12A
CASQ1 PRPF4 ARFGAP3 OPTN PEA15 SLC9A1 ATP1A3 RTN4 TSC1 ELN NDN ABCA3 GAPDH POLB RORA HDAC11 RAB4A NR5A2 OXER1 TNFRSF14 PTPRZ1 OGN MAPK1 SPINK7 MIR519C
U2AF1L4 MTTP ALMS1 USP22 F5 RAP1A NME1-NME2 MIR330 AHR KLK13 GIPR BRSK1 LIPC RAB27A PECAM1 HSPA5 SRPK2 NFKBIA URGCP CCR7 ADH5 AICDA FASLG TLR9 NCF4
TAP1 CIRBP BRD7 MIR181B2 PADI4 EGFR TDG BLM BAG3 CDK1 F2 GUCD1 TARDBP RAPGEF6 NDFIP1 USP42 MBP TBC1D4 ITGB3 THAP11 IL1A RAB11FIP3 RFXANK CXCR4 SREBF1
CLN3 PTGER3 HLA-G MNAT1 SP1 ANKRD13C NTN4 HAND2 LNX1 NKX2-1 CXCR3 KCNN3 ATF3 HNRNPL USP12 MAP3K14 HCRTR2 SGK1 DKK3 GALP IFITM1 PPFIA2 TMPRSS6 CASP8AP2 INHBA
ALS2 NPC1L1 ATF4 LILRB2 SQSTM1 IGF2BP1 DEPTOR PTGIR PAK5 MIR376C WNT7A GRB7 SRC VAV3 DKC1 MNDA RIGI FOXJ2 APPL1 FBXW5 ZMIZ1 STXBP5 IDH2 VGLL4 DDB2
MLEC ATRIP CCN6 F11 EDA2R STC1 CRP SERPINF1 MIR210 CD46 STARD13 AMFR DDX17 AKR1C1 CKAP5 PTPRM MIR181B1 NEUROG3 GTF2I MIR23A CNTFR MPRIP PTPRK TLN1 MCC
GNMT ST8SIA4 CXCL8 SLC2A4RG IL24 HERC2 CHEK2P2 STRA6 RNF41 CRELD2 COL4A2 PTAFR OTUB1 PPP3CB EPHA2 ALK SNTG2 ERAP1 DEFB103B SUMO3 G6PD CYP3A4 ASCL1 INA CAD
TGFB1 MIR148A LPP RBM5 MIR181A1 H3C14 PRKG1 LMX1B RELN TNFSF13B EDN3 AIPL1 GCG ERG HOXB13 DAZAP2 DNMT1 CAPN10 ADAM19 KAZN HMGB1 CUL3 BID HBB PRKD2
EFHD2 SENP8 CD276 TGFB1I1 FOS NDC80 RPTOR MIR365A HDAC4 ORAI1 CRHR1 RAG2 PHF6 TACR1 GP1BA SELL NEFH PIAS4 GPR55 ARFGAP1 MIR559 CMTM8 CCM2 MIR19A VDR
PLAGL2 AKR1B10 CXCL14 ARFGEF1 SOCS1 MARK4 ATAD5 PARP1 IPMK HGF PLAG1 CD209 SNX6 RARB VASP PSMD10 PTGS1 GATA6 PRKD3 ABCA1 AQP1 DERL1 EWSR1 RALA LRRFIP1
ABCG2 NHERF2 C5 CBY1 RXRA DIAPH1 FKBP8 PAX3 NOS3 NCK1 MAP3K20 SYK PAIP2 FHL2 SSH1 ACE2 GIPC1 BMX KNSTRN SMU1 ARRB2 CSF3 ACVRL1 MIR32 PIK3CA
CSNK2A1 AKR1C3 MAPKAPK2 CD40LG ZFX NSD3 KDM6B ARRB1 GH1 SELENBP1 SIRT6 SMN1 FIS1 THRAP3 AKAP5 IFT88 TLR6 VHL IRF4 AAMP CDK5 CYP7A1 IRF5 SMARCA4 RAB6A
BECN1 PTHLH NBN MIR223 PPM1D NR4A3 TRPM2 CD163 ADIPOR1 NOS1 EMP1 CHP2 H4C16 ARF1 ESR1 XRCC3 CETP FN1 DDIT4 GLRX LGALS1 TPX2 JUNB ADIPOR2 DIXDC1
MRC1 CYP2C9 FST ITGAV S1PR2 MIR100 RBBP8 RIPK3 LIN28B CIITA IL2 IQSEC1 TP63 ANXA2 RNF38 RBL2 CD83 PRKN GTF2E1 PKP1 TWIST1 POLR2C MGAT5 GUCY2C ORMDL3
CBX5 BMF JPH2 LYN SSRP1 COMMD1 ENPP2 ITSN2 WWP1 INHBE ARHGEF7 EGR1 RUNX2 MIR423 BTN3A2 CHI3L1 HNRNPA2B1 AMBP MIR23B DDX53 ICAM1 WASL KCNQ3 IL4R LMNA
HCRT COL1A1 ANLN SVIP BCL6 PRELP KLF1 APBB1 RABGEF1 SLC1A3 FECH MIR143 MIR708 NMNAT2 CEACAM1 DLG1 WDR48 FUT4 SIRT1 PGR

Gene set: regulating
